Transcription factor: NR2F6 (nuclear receptor subfamily 2 group F member 6)
Species: Homo sapiens
Database: ChEA3 tissue library, colon
Content: genes co-expressed with the factor in samples of this tissue

Co-expressed genes (300):
MMP15, ARHGEF16, ESRRA, CAMSAP3, ST14, MGAT4B, TPRN, RASSF7, GIPC1, LLGL2, NHSL3, TMEM54, CDC42BPG, KIAA2013, SPINT1, IHH, PLCD3, ITPKA, GNA11, FBXW5, B4GALNT3, ANKRD9, TJP3, DGKQ, CACFD1,
ACADS, MISP, MPND, SACK1E, NAPRT, TST, GRAMD4, ERBB2, AMN, RAPGEFL1, INF2, ADAP1, NBL1, EPHA10, CAPN15, RAB40C, TNK1, PXMP2, CEP170B, SHROOM1, CLDN3, LDHD, STARD10, PGAP6, SLC66A2,
ZNF219, SRC, PTK6, GPT, SLC25A1, LGALS3BP, CARD10, DAB2IP, CDX1, MAST2, PKP3, HDHD3, PLEKHG6, IGSF9, PFKL, BICDL2, ZFYVE28, ECI1, CAPN1, VIPR1, CORO1B, SLC33A2, ABHD12, GAK, RFLNA,
SDF4, HACL2, MAP2K2, ZNF768, PLA2G4F, CAPN5, CLDN7, ALKBH7, HSD11B2, MIGA2, EDF1, ATG4D, PHETA1, ULK3, MAPK13, TP53I3, TSPAN15, RABL6, ANXA11, DGAT1, ADCY6, GALNT12, STAP2, CANT1, HOOK2,
CDC42EP5, SLC67A1, METRNL, CISD3, SIRT6, SEPHS2, MINK1, DNM2, TPRG1L, PGAP3, TRPM4, SEMA4G, USH1C, MYH14, AOC1, PRKCZ, SDC1, NOXA1, RNPEP, BDH1, SPINT2, SMPD3, GBA2, LSR, BAIAP2L2,
CLSTN1, SLC27A4, EPS8L2, CRAT, KCNK5, TMEM250, AKR7A3, VSIG2, AKR7A2, RAB25, CHMP4B, PLEKHA6, BSPRY, ARHGEF10L, TMEM184A, TMEM129, PLEKHJ1, TMEM37, TAX1BP3, PRR15, PCDH1, STK11, CGN, CC2D1A, SLC6A7,
TRAF4, SLC35D2, MARVELD3, SLC9A1, EFNA2, ZDHHC3, ZBTB7B, FOXA3, CNNM4, BEST4, DNPEP, PLXNB2, PWWP2B, MPST, PAK4, SCNN1A, PLCD1, EXOC3L4, GPRIN2, ZFYVE27, URGCP, SLC25A23, RETSAT, VPS51, TTC22,
AKAP1, ESRP2, VILL, CLCN2, COMTD1, MST1R, FASTK, CKMT1A, LGALS4, DDR1, ECHS1, PIGZ, VPS4A, GTPBP6, URAD, SMPD2, ANO9, RPS6KA1, ESPN, NHERF1, TMEM63B, KRT19, ACADVL, SPACA4, ACAA1,
REPIN1, INPP5J, C1orf159, RP11-77K12.7, ITPK1, KLC4, RETREG2, HIGD2A, NDUFB7, ZACN, GRTP1, DTX4, MT-CO3, SPIRE2, CHAD, TSPAN3, COX4I1, SLC44A4, PITPNM3, TOR4A, PTPRH, DGCR2, SLC39A5, PTPRF, TEF,
CD151, TPSG1, FCSK, FXYD3, TMEM82, ARRDC1, ZDHHC7, BAIAP2L1, MYO7B, PACSIN2, NAXD, ZNF513, PC, SLC22A23, CDC42EP4, BCAR1, PLCB3, PLXNB1, HNF4A, RER1, LETM1, GPRC5C, KIF1C, IL22RA1, NRARP,
INAVA, ZNF524, SELENOO, IL17RE, SERINC2, NR1I2, CEBPA, CAMK2N1, ASAP3, EMC10, AGPAT2, ARF5, PPP1R37, REXO1, EPN3, CPNE2, LENG9, ACVR1B, NAGPA, GPAA1, PPP1R1B, KDF1, ABCC3, EPS8L3, CYP4F12,
IMPA2, GLTP, SLC38A10, COX6A1, EFNB1, TNIP2, MVP, FGFR3, MAPK3, PRADC1, TMEM253, JTB, MYO1C, CHMP1A, MGLL, TMEM94, FBXL15, SNX33, ZNF703, NELFB, GOLM1, TMEM44, OSBPL7, LYPD8, FAM110C
